Organism: Homo sapiens
Source: MSigDB 2026.2.Hs, GO biological process

Members (148):
- ABCA2 (ATP binding cassette subfamily A member 2)
- ABCA3 (ATP binding cassette subfamily A member 3)
- ACMSD (aminocarboxymuconate semialdehyde decarboxylase)
- ACSL3 (acyl-CoA synthetase long chain family member 3)
- ACTN3 (actinin alpha 3)
- ADCY10 (adenylate cyclase 10)
- ADCYAP1R1 (ADCYAP receptor type I)
- ALDOB (aldolase, fructose-bisphosphate B)
- AMDHD2 (amidohydrolase domain containing 2)
- ANTKMT (adenine nucleotide translocase lysine methyltransferase)
- APOC1 (apolipoprotein C1)
- APOC2 (apolipoprotein C2)
- APP (amyloid beta precursor protein)
- ARL2 (ARF like GTPase 2)
- ARNT (aryl hydrocarbon receptor nuclear translocator)
- ATP5IF1 (ATP synthase inhibitory factor subunit 1)
- ATPSCKMT (ATP synthase c subunit lysine N-methyltransferase)
- AVPR1B (arginine vasopressin receptor 1B)
- BCKDK (branched chain keto acid dehydrogenase kinase)
- BEND3 (BEN domain containing 3)
- CAPN2 (calpain 2)
- CBFA2T3 (CBFA2/RUNX1 partner transcriptional co-repressor 3)
- CD244 (CD244 molecule)
- CHP1 (calcineurin like EF-hand protein 1)
- CHRM5 (cholinergic receptor muscarinic 5)
- DGKH (diacylglycerol kinase eta)
- DNAJC19 (DnaJ heat shock protein family (Hsp40) member C19)
- DNAJC30 (DnaJ heat shock protein family (Hsp40) member C30)
- DNM1L (dynamin 1L)
- EIF6 (eukaryotic translation initiation factor 6)
- ENO1 (enolase 1)
- ENPP7 (ectonucleotide pyrophosphatase/phosphodiesterase 7)
- EP300 (EP300 lysine acetyltransferase)
- FABP3 (fatty acid binding protein 3)
- FBP1 (fructose-bisphosphatase 1)
- FIS1 (fission, mitochondrial 1)
- FLCN (folliculin)
- GAPDHS (glyceraldehyde-3-phosphate dehydrogenase, spermatogenic)
- GCK (glucokinase)
- GCKR (glucokinase regulator)
- GIT1 (GIT ArfGAP 1)
- GNB3 (G protein subunit beta 3)
- GPER1 (G protein-coupled estrogen receptor 1)
- GRPEL2 (GrpE like 2, mitochondrial)
- GUCA1A (guanylate cyclase activator 1A)
- GUCA1ANB-GUCA1A (GUCA1ANB-GUCA1A readthrough)
- HDAC4 (histone deacetylase 4)
- HIF1A (hypoxia inducible factor 1 subunit alpha)
- HNF1A (HNF1 homeobox A)
- HTR2A (5-hydroxytryptamine receptor 2A)
- HTR2B (5-hydroxytryptamine receptor 2B)
- HTR2C (5-hydroxytryptamine receptor 2C)
- IFNG (interferon gamma)
- IGF1 (insulin like growth factor 1)
- IL4 (interleukin 4)
- INS (insulin)
- INSR (insulin receptor)
- JMJD8 (jumonji domain containing 8)
- LACC1 (laccase domain multifunctional purine nucleosidase 1)
- LDLR (low density lipoprotein receptor)
- LHCGR (luteinizing hormone/choriogonadotropin receptor)
- LPIN1 (lipin 1)
- MACROH2A1 (macroH2A.1 histone)
- MAP2K1 (mitogen-activated protein kinase kinase 1)
- ME1 (malic enzyme 1)
- ME2 (malic enzyme 2)
- MFSD2A (MFSD2 lysolipid transporter A, lysophospholipid)
- MIR30C1 (microRNA 30c-1)
- MIR675 (microRNA 675)
- MLST8 (MTOR associated protein MLST8)
- MLXIPL (MLX interacting protein like)
- MTMR1 (myotubularin related protein 1)
- MTMR2 (myotubularin related protein 2)
- MTMR3 (myotubularin related protein 3)
- MTMR9 (myotubularin related protein 9)
- MTOR (mechanistic target of rapamycin kinase)
- NCOR1 (nuclear receptor corepressor 1)
- NDUFC2 (NADH:ubiquinone oxidoreductase subunit C2)
- NR1H4 (nuclear receptor subfamily 1 group H member 4)
- NTSR1 (neurotensin receptor 1)
- NUPR1 (nuclear protein 1, transcriptional regulator)
- OGT (O-linked N-acetylglucosamine (GlcNAc) transferase)
- P2RX7 (purinergic receptor P2X 7)
- P2RY1 (purinergic receptor P2Y1)
- P2RY6 (pyrimidinergic receptor P2Y6)
- PARP1 (poly(ADP-ribose) polymerase 1)
- PDGFA (platelet derived growth factor subunit A)
- PDGFB (platelet derived growth factor subunit B)
- PDK1 (pyruvate dehydrogenase kinase 1)
- PDK2 (pyruvate dehydrogenase kinase 2)
- PDK3 (pyruvate dehydrogenase kinase 3)
- PDK4 (pyruvate dehydrogenase kinase 4)
- PDP1 (pyruvate dehydrogenase phosphatase catalytic subunit 1)
- PDPR (pyruvate dehydrogenase phosphatase regulatory subunit)
- PFKFB1 (6-phosphofructo-2-kinase/fructose-2,6-biphosphatase 1)
- PFKFB2 (6-phosphofructo-2-kinase/fructose-2,6-biphosphatase 2)
- PFKFB3 (6-phosphofructo-2-kinase/fructose-2,6-biphosphatase 3)
- PFKFB4 (6-phosphofructo-2-kinase/fructose-2,6-biphosphatase 4)
- PGK1 (phosphoglycerate kinase 1)
- PHB2 (prohibitin 2)
- PID1 (phosphotyrosine interaction domain containing 1)
- PINK1 (PTEN induced kinase 1)
- PITPNM1 (phosphatidylinositol transfer protein membrane associated 1)
- PITPNM2 (phosphatidylinositol transfer protein membrane associated 2)
- PLCH2 (phospholipase C eta 2)
- PLEK (pleckstrin)
- PPARA (peroxisome proliferator activated receptor alpha)
- PPP2CA (protein phosphatase 2 catalytic subunit alpha)
- PRKAA1 (protein kinase AMP-activated catalytic subunit alpha 1)
- PRKAA2 (protein kinase AMP-activated catalytic subunit alpha 2)
- PRKACA (protein kinase cAMP-activated catalytic subunit alpha)
- PRKAG1 (protein kinase AMP-activated non-catalytic subunit gamma 1)
- PRKAG2 (protein kinase AMP-activated non-catalytic subunit gamma 2)
- PRKAG3 (protein kinase AMP-activated non-catalytic subunit gamma 3)
- PRKCD (protein kinase C delta)
- PRKN (parkin RBR E3 ubiquitin protein ligase)
- PRXL2C (peroxiredoxin like 2C)
- PSEN1 (presenilin 1)
- PTH (parathyroid hormone)
- PTH1R (parathyroid hormone 1 receptor)
- RAB38 (RAB38, member RAS oncogene family)
- RD3 (RD3 regulator of GUCY2D)
- RPTOR (regulatory associated protein of MTOR complex 1)
- SCARB1 (scavenger receptor class B member 1)
- SCP2 (sterol carrier protein 2)
- SIRT4 (sirtuin 4)
- SIRT6 (sirtuin 6)
- SLC2A6 (solute carrier family 2 member 6)
- SLC4A4 (solute carrier family 4 member 4)
- SNCA (synuclein alpha)
- SPATA18 (spermatogenesis associated 18)
- SPHK2 (sphingosine kinase 2)
- SRC (SRC proto-oncogene, non-receptor tyrosine kinase)
- STAT3 (signal transducer and activator of transcription 3)
- STING1 (stimulator of interferon response cGAMP interactor 1)
- TAFAZZIN (tafazzin, phospholipid-lysophospholipid transacylase)
- TIGAR (TP53 induced glycolysis regulatory phosphatase)
- TMSB4X (thymosin beta 4 X-linked)
- TP53 (tumor protein p53)
- TPK1 (thiamin pyrophosphokinase 1)
- TREM2 (triggering receptor expressed on myeloid cells 2)
- TRIM63 (tripartite motif containing 63)
- TSPO (translocator protein)
- UCHL1 (ubiquitin C-terminal hydrolase L1)
- VCP (valosin containing protein)
- XBP1 (X-box binding protein 1)
- ZBTB20 (zinc finger and BTB domain containing 20)
- ZBTB7A (zinc finger and BTB domain containing 7A)

Set: GOBP_REGULATION_OF_PHOSPHORUS_METABOLIC_PROCESS
regulation of phosphorus metabolic process
Exact source: GO:0051174
